hemangioblast cell differentiation (GO:0060217)
Danio rerio, FishEnrichr library GO Biological Process 2018

Set type: genes annotated to a Gene Ontology biological process

Genes (9):
lpar1, aggf1, snrkb, erg, tal1, etsrp, enpp2, lclat1, etv5a
